Organism: Gallus gallus
Source: miEAA, miRBase Chromosomes precursor

microRNAs (1):
gga-mir-7470

microRNA set: AADN04001900.1
